Organism: Saccharomyces cerevisiae
Source: YeastEnrichr library GO Biological Process 2018
Set type: genes annotated to a Gene Ontology biological process

Genes (23):
- DRE2 (electron carrier DRE2)
- TAH18 (NAPDH-dependent diflavin reductase)
- NFS1 (cysteine desulfurase)
- ISU1 (iron-binding protein ISU1)
- NAR1 (iron-sulfur cluster assembly protein NAR1)
- CIA2 (iron-sulfur cluster assembly protein CIA2)
- IBA57 (Iba57p)
- NBP35 (Fe-S cluster-binding ATPase)
- CFD1 (iron-sulfur cluster assembly protein CFD1)
- ISD11 (Isd11p)
- BOL1 (Bol1p)
- ISU2 (putative iron-binding protein ISU2)
- GRX5 (monothiol glutaredoxin GRX5)
- ISA1 (Fe-binding Fe/S cluster assembly protein ISA1)
- SSQ1 (Hsp70 family ATPase SSQ1)
- NFU1 (Nfu1p)
- ATM1 (ATP-binding cassette Fe/S cluster precursor transporter ATM1)
- YFH1 (ferroxidase)
- JAC1 (J-type chaperone JAC1)
- YAH1 (adrenodoxin)
- ACP1 (acyl carrier protein)
- CIA1 (iron-sulfur cluster assembly protein CIA1)
- ISA2 (Isa2p)

Set: metallo-sulfur cluster assembly (GO:0031163)
